membrane invagination
Danio rerio, Gene Ontology annotations

The infolding of a membrane.

Identifier: GO:0010324
Parent terms: is a membrane organization
Child terms with annotated genes: plasma membrane invagination (18)
Aspect: biological process
Evidence codes: ISS sequence or structural similarity

Genes annotated directly (1):
- fcho2 (FCH and mu domain containing endocytic adaptor 2): involved in, ISS

Further genes annotated to more specific terms (18):
- adgrb1a (adhesion G protein-coupled receptor B1a)
- arhgap25 (Rho GTPase activating protein 25)
- aurkb (aurora kinase B)
- dchs1b (dachsous cadherin-related 1b)
- havcr1 (hepatitis A virus cellular receptor 1)
- kif23 (kinesin family member 23)
- snx18a (sorting nexin 18a)
- snx9a (sorting nexin 9a)
- snx9b (sorting nexin 9b)
- spire1a (spire-type actin nucleation factor 1a)
- spire2 (spire-type actin nucleation factor 2)
- vamp7 (vesicle associated membrane protein 7)
- xkr6a (XK related 6a)
- xkr6b (XK related 6b)
- xkr8.1 (XK related 8, tandem duplicate 1)
- xkr8.2 (XK related 8, tandem duplicate 2)
- xkr8.4 (XK related 8, tandem duplicate 4)
- ywhaba (tyrosine 3-monooxygenase/tryptophan 5-monooxygenase activation protein, beta polypeptide a)
